# tRNA methylthiolation

Organism: Homo sapiens
Source: Gene Ontology annotations
Aspect: biological process
Evidence codes: IEA electronic annotation

The addition of a methylthioether group (-SCH3) to a nucleotide in a tRNA molecule.

Genes annotated directly (2):
- CDKAL1 (CDKAL1 threonylcarbamoyladenosine tRNA methylthiotransferase): involved in, IEA
- CDK5RAP1 (CDK5RAP1 mitochondrial tRNA methylthiotransferase): involved in, IEA

Identifier: GO:0035600
Parent terms: is a tRNA modification
